MP_DECREASED_HEART_RATE
Mus musculus, MSigDB 2026.2.Mm, Mammalian Phenotype Ontology

fewer than average resting heart beats per minute, usually measured by the number of times the heart ventricles contract per unit of time, usually per minute

Exact source: MP:0005333

Members (293):
Alpl, Tgfb1, Cand1, Chd4, Dsp, Ryr2, Tmem203, Tex2, Irgq, Inpp5d, Obp2b, Rfc5, Spg11, Lep, Efna1, Npas2, Uhrf2, Cpa5, Dcps, Hcrt, P4ha3, Slc29a1, Rest, Unc45a, Ndufs4,
Nfic, Akap10, Scn5a, Zfp280d, Th, Pdc, Trh, Cpxm2, Il33, Spag17, Ccdc28a, Usp38, Kel, Stk39, Gatm, Mindy2, Eif4b, Wars1, Ehhadh, Rnf166, Pdgfc, Tnf, Camk2d, Prss55, Nebl,
Hey2, Mettl6, Six1, Ido1, Popdc2, Ly6g6f, Topors, Hipk3, Ighmbp2, Dpp8, Gper1, Nav1, Asap1, Irag1, Lmna, Ogn, Ddc, Atp2b3, Ccr6, Lama4, Slc6a6, Senp2, Epha3, Pts, Myh10,
Klhl40, Dhx9, Gla, Tex21, Efcab14, Gcsh, Myo6, Chfr, Adra1b, Il18r1, Ffar3, Hsf5, Kcna1, Sfswap, Clock, Slc15a1, Ift81, Mmab, Dhrs4, Snx29, Nedd4l, Bmp6, Calm1, Syne1, Smarcc2,
Foxp1, Asphd1, Oplah, Tat, Mir1a-2, Psors1c2, Ntf3, Kif6, Hells, Cacna2d2, Ncor1, Atp8b1, Tox, Hcn1, Maged1, Brd3, Arv1, Dennd5b, Scn10a, Tnip1, Try10, Ppargc1a, Rab3gap2, Jkamp, Scarb1,
Slfn1, Dgkb, Ank2, Calca, Rnd2, Abcb11, 3425401B19Rik, Ecsit, Dll1, Tmem62, Arid1a, Impact, Npy1r, Kcna7, Rgs6, Rxra, Pcm1, Poli, Slc8a1, Epas1, Mmp13, Spty2d1, Dmp1, Insig2, Hdac2,
Agpat1, 1700030J22Rik, Calm2, Sppl3, Tead1, Slc30a5, Scn1a, Bbox1, Casq2, Tfap4, Acadvl, Brinp2, Egfr, Hcn4, Nucb2, Ppargc1b, Nos3, Zfpm2, Smo, Trim55, Parp2, Fkbp4, Scarb2, Sh3pxd2b, Ndufa8,
Lepr, Tnfrsf17, Got1, Zscan10, Ndufa6, Tmem60, Rnf34, Golt1b, Lyzl1, Ndrg1, Tnni3k, Chmp2b, Ubl7, Ace2, Cpeb2, Ptpn11, Sval1, Ctsa, Wsb2, Mef2a, Spock1, Nutf2, Braf, Srsf5, Popdc1,
Shox2, Gbp2, Pygm, Pak2, Pdcd6ip, P3h1, Ndufa7, Gch1, Tg, Thbs1, Prkag2, Dnajc13, Cela2a, Zdhhc16, Cacna1c, Cacna1g, Mecp2, Gja1, Slc29a3, Tnnt2, Bmp10, Bmal1, Masp1, Lmtk2, Zbed6,
Wbp1l, Arl5a, Efhb, Vegfa, Spag7, Pex1, Lamtor3, Scoc, Afap1l2, Adipoq, Ace, Tnnc1, Anapc7, Gnai2, Sp4, Nrg1, Zfp593, Ptpn18, Pzp, Ak4, Cacna1d, Thra, Zdhhc22, Fnip1, Sulf1,
Gabra2, Rab4a, Itgb3, Enpp1, Mc2r, Tbcc, Ddah1, Lcorl, Smn1, Smpdl3a, Atp1a1, Pik3cb, Kl, Kcnh2, Gbe1, Galc, Eif3k, Ikzf1, Platr4, Mmaa, Ubap2l, Btnl4, Gabre, Arrdc2, Ap4e1,
Adcy9, Lmod3, Cox7a2l, Tbx3, Trip13, Ist1, Agtr1a, Mto1, Nadsyn1, Pepd, Cyp27a1, Cap2, Pglyrp3, Tor1a, Zfp541, Selenot, Spa17, Smad7
